Organism: Homo sapiens
Source: Harmonizome dataset TISSUES Text-mining Tissue Protein Expression Evidence Scores
Set type: tissue
Association: protein-tissue associations from automated text-mining of biomedical literature
Measurement: association by text-mining

Genes (72):
MMP13, MMP1, ADAMTS4, MMP3, SOX9, ADAMTS3, COL2A1, ADAMTS5, PRRC2A, SRPX, IL1B, NR4A3, MYBPH, ACAN, BAX, BCL3, NR4A2, RGCC, NR4A1, FGFRL1, ADGRG1, CASP9, JUN, XYLT1, BCL2L1,
PDCD5, ADAMTS9, HDAC9, RUNX2, IL10RA, TNF, MAP3K7, MMP9, MAPK8, MMP2, HHAT, HSP90B1, CORIN, SPINT1, S100A1, CASP3, TIMP3, COL10A1, MMP14, PTGS2, CRLF1, ENDOG, GRIN2D, EFNA5, MCRIP2,
MAP3K5, APOD, TIMP1, EIF2AK3, CASP8, PARP1, FGF9, MAP2K3, ERN1, SRY, HDAC3, CEBPB, RXRA, CASP6, CCN1, PTHLH, IL1A, ADIPOR2, B3GAT2, TNFRSF11B, SMAD2, TIMP2

Set: sw-1353 cell
Human bone chondrosarcoma cell line. The SW 1353 cell line was initiated by A. Leibovitz at the Scott and White Clinic, Temple, Texas in 1977 from a primary grade II chondrosarcoma of the right humerus obtained from a 72 year old female Caucasian. (BRENDA Tissue and Enzyme Source Ontology, BTO_0002003)
